polymerase
Homo sapiens, Harmonizome dataset GeneRIF Biological Term Annotations

Set type: biological term
Association: gene-biological term associations from literature-supported statements describing functions of genes
Measurement: association by literature curation

Genes (454):
POLB TSC1 URI1 MTHFR PPP6C SUPT6H GATA1 CTCF XRCC1 PTGES3 TCEA3 HMOX1 CYP2A6 POLD4 MYC GSTT1 XPA IWS1 POLDIP3 POLA2 IL4 TBP SETD2 PKN2 KPNA2
RARA TAF1A WRN HSPA4 POLE PRKD3 TLR2 RSF1 POLR2E BAX RMRP CD83 RPA1 HSPA1A AIFM1 PHEX EAF1 NCOR2 RPL11 FLII NFE2L2 MYCN STAT3 RASL11A EVA1C
CEBPA CMTR1 PARP1 PARP14 IL2 BARD1 EAF2 GTF2H4 TFF1 CHD6 MKI67 ACTG1 ILF2 ATF3 CPS1 FGF2 PHB1 TAF9 RPS6KA3 POLDIP2 SUPT3H FOXO3 XRCC6 HAX1 MUC1
REV3L GTF2E2 ERCC1 PAXIP1 CASP3 BTF3 MYO5B MAPK9 CPAP BRCA1 POLR2B ACTB PPIB LMNA TAF1C POLR2M CAVIN3 PARP9 POLR1C FHOD1 NFKB1 POLD2 CHTF18 ADCY1 IFNB1
ARSA FGFR1 HSF2 CD40 BIRC3 CDKN1C POLL TSC2 DNAAF10 OGG1 PRIMPOL POLK CIITA DDB1 CTC1 GADD45A HRAS GTF2E1 HAMP RRN3 IFIT5 GTF2F2P1 MCM2 SCYL1 SELE
TP53 VKORC1 KPNA6 AGO2 CASP10 PRDX2 TAF12 GSTM1 CTR9 MED26 FGF1 RB1 TERF1 KMT2A ABCB1 POLR1A XRCC5 BDP1 POLR3A PRAM1 TGFB1 RIGI CDKN2A AGTR1 TCEA2
PARP2 SUPT16H HNF4A ERCC8 PLK1 EP300 ALK WT1 RNU2-1 SMN1 AKT1 GGH ICAM1 LIG3 POLR2G SMARCA4 CHM ERCC6 CYP3A5 AFF4 CAVIN2 TERT NPY4R NFE2 IRF9
MPL PDYN NELFE CEBPB MKRN1 PFDN6 PPIA PGK1 IGF1R F13A1 IFIH1 SUPT5H C4A STUB1 KAT2A RECQL5 SCGN AGT HLA-A CAVIN1 ILF3 RECQL POLR3H GTF2F1 CREB1
PTEN CCNT2 NEWENTRY C4B MTPAP RAD52 POLD1 POLR1D NRF1 RTRAF PALB2 NHEJ1 TCERG1 UBTF CCND1 GRIA2 SETD1A KMT2D TNFRSF6B CDH1 MIR122 UBC ADCY3 ELL POLE2
PURA ATRX CASP8AP2 PAF1 HSP90B1 RNF20 HUS1 BRF1 CDK9 SPRTN TRIM22 PRMT7 SFPQ TTF2 CDC73 CCR5 SERPINE1 MED1 BCR BRD2 SUB1 ONECUT1 RASSF1 VCP MTOR
SCAF4 DNMT3A FOS NFIX MAD2L2 IFNG POLR2A IPO5 CRTC1 RNF41 ATR F5 CXCL8 PRKDC FEN1 GMDS POLR3B POLR2J TOP2B KLK3 C1QBP LIM2 GZMM CHD8 BDNF
SCARB1 PRIM1 CEBPD CNTF DSCC1 BCL2 MX1 INSR ATM CPEB1 RNASE4 UVSSA TNKS NGDN REV1 PARN CHEK1 TOP1 VHL YBX1 TLR10 MAF1 DNAJA1 POLR1G RAD1
POLA1 IL6 GPN1 EMX2 CHTF8 BLM PAPOLG JUN TEFM IL1RN TAGLN DR1 HNF1A MATR3 HMHB1 CYP2J2 RPA2 BRCA2 TENT2 CYP4B1 TCEA1 WASL UMPS VDR GPN3
BRAF TNFRSF1A MAPK8 RBMX PRL SLC6A4 IGF2 GTF2B TPH2 CSNK2A1 WDHD1 PCIF1 FUS IL18 NPM1 ANG DDX5 TUT1 POLRMT MMP2 NUCLEOLIN TRNT1 RUVBL2 POLG RCHY1
RPAP1 CDKN1A CBX3 GTF2F2 E2F1 CA6 SSRP1 ZIC2 FLNA STAT5A RAD18 PIH1D1 THOC1 BIRC5 WDR82 BIN1 TBX5 CTDP1 LARP7 SCA20 STN1 RAD9A TRAF6 CNOT12 NR3C1
BCL6 SHOX2 VCAM1 ADCY8 MAML2 RELA TAF10 BTG2 PCNA PIN1 NOS3 NONO POLQ HDAC1 POLR3E POLN POLM RUVBL1 MDM2 LIG4 RNU1-4 TAF1 IL26 PDE4B AR
RHCE GINS2 PML TLR8 RFXAP DNMT1 POLI PDRG1 ERBB2 RAD17 MED19 MAVS FLT3 SUPT20H CCNT1 RBM10 ACTG2 ATF6 APEX1 RPAP3 DMD RECQL4 H2AX TIPIN AICDA
PDPK1 POLH STAT5B HNRNPU TNF MYB XRN2 UXT SLC5A5 RFC1 DEK HSP90AA1 TOB1 AGO1 HBB TCOF1 SMARCA5 CDC45 HLCS PFDN2 MLH1 NFATC4 DHFR SCARNA2 PRPF8
TIMELESS CTNNB1 CCL26 NBN
